RHOA (Homo sapiens): relations recorded in curated interaction databases (part 2 of 2)

RHOA interacts with NDUFA6 (BioGRID) [PMID 31871319]; NDUFA9 (BioGRID) [PMID 31871319]; NDUFS1 (BioGRID) [PMID 31871319]; NDUFS2 (BioGRID) [PMID 31871319]; NDUFS3 (BioGRID) [PMID 31871319]; NDUFS6 (BioGRID) [PMID 31871319]; NDUFS8 (BioGRID) [PMID 31871319]; NDUFV1 (BioGRID) [PMID 31871319]; NECTIN2 (BioGRID) [PMID 31871319]; NECTIN3 (BioGRID) [PMID 31871319]; NET1 (BioGRID) [PMID 9535835, 32203420]; NF1 (BioGRID) [PMID 31871319]; NFKBIA (IntAct/BioGRID) [PMID 26186194, 28514442, 33961781]; NGEF (IntAct/BioGRID) [PMID 18256687, 31871319, 32203420]; NHS (BioGRID) [PMID 31871319]; NHSL3 (BioGRID) [PMID 31871319]; NIBAN2 (BioGRID) [PMID 31871319]; NISCH (BioGRID) [PMID 31871319]; NMT1 (BioGRID) [PMID 31871319]; NOL6 (BioGRID) [PMID 31871319]; NOTCH1 (IntAct/BioGRID) [PMID 27229929, 31871319]; NOTCH2 (BioGRID) [PMID 31871319]; NPC1 (BioGRID) [PMID 31871319]; NR3C1 (BioGRID) [PMID 31182584]; NRAS (IntAct) [PMID 30194290].
RHOA interacts with NRP1 (BioGRID) [PMID 34709727]; NSDHL (BioGRID) [PMID 31871319]; NSF (BioGRID) [PMID 31871319]; NSFL1C (BioGRID) [PMID 31871319]; NTNG1 (BioGRID) [PMID 33961781]; NUBP2 (IntAct/BioGRID) [PMID 22939629, 31980649]; NUMB (BioGRID) [PMID 31871319]; NUP155 (BioGRID) [PMID 31871319]; NUP205 (BioGRID) [PMID 31871319]; NUP210 (BioGRID) [PMID 31871319]; NUP35 (BioGRID) [PMID 31871319]; NUP42 (BioGRID) [PMID 31871319]; NUP85 (BioGRID) [PMID 31871319]; NUS1 (BioGRID) [PMID 31871319]; NUTF2 (BioGRID) [PMID 26344197]; NVL (IntAct/BioGRID) [PMID 26496610]; OCIAD1 (BioGRID) [PMID 31871319]; OCLN (IntAct/BioGRID) [PMID 31871319, 34591642]; OGDH (BioGRID) [PMID 31871319]; OLR1 (BioGRID) [PMID 31871319]; OPA1 (BioGRID) [PMID 31871319]; OPHN1 (BioGRID/HPRD) [PMID 9582072, 11998687]; OPTN (BioGRID) [PMID 33961781]; OSBPL10 (BioGRID) [PMID 31871319]; OSBPL11 (BioGRID) [PMID 31871319].
RHOA interacts with OSBPL3 (BioGRID) [PMID 31871319]; OSBPL8 (BioGRID) [PMID 31871319]; OSGEP (BioGRID) [PMID 33961781]; OTUB1 (IntAct/BioGRID) [PMID 20553488]; P4HA1 (BioGRID) [PMID 31871319]; PACSIN2 (IntAct/BioGRID) [PMID 31871319, 34591642]; PACSIN3 (BioGRID) [PMID 31871319]; PADI1 (BioGRID) [PMID 31871319]; PAFAH1B2 (BioGRID) [PMID 26344197]; PAK2 (BioGRID) [PMID 31871319]; PALD1 (BioGRID) [PMID 31871319]; PALM (BioGRID) [PMID 31871319]; PALM2AKAP2 (BioGRID) [PMID 31871319]; PALS1 (BioGRID) [PMID 31871319]; PANX1 (BioGRID) [PMID 31871319]; PARD3 (BioGRID) [PMID 31871319]; PARD3B (BioGRID) [PMID 31871319]; PARP1 (BioGRID) [PMID 35013556]; PATJ (BioGRID) [PMID 31871319]; PCDH17 (BioGRID) [PMID 31871319]; PCDH7 (BioGRID) [PMID 31871319]; PDCD11 (BioGRID) [PMID 31871319]; PDCD2 (BioGRID) [PMID 33961781]; PDE3A (BioGRID) [PMID 31871319]; PDE3B (BioGRID) [PMID 31871319].
RHOA interacts with PDE6D (BioGRID/HPRD) [PMID 11786539]; PDHA1 (IntAct/BioGRID) [PMID 29128334]; PDHB (BioGRID) [PMID 31871319]; PDHX (BioGRID) [PMID 31871319]; PDP1 (IntAct/BioGRID) [PMID 31980649]; PDXDC1 (BioGRID) [PMID 31871319]; PDZD8 (BioGRID) [PMID 31871319]; PEAK1 (BioGRID) [PMID 31871319]; PFKP (BioGRID) [PMID 31871319]; PFN1 (BioGRID) [PMID 31871319]; PGRMC1 (BioGRID) [PMID 31871319]; PGRMC2 (BioGRID) [PMID 31871319]; PHACTR4 (BioGRID) [PMID 31871319]; PHB1 (BioGRID) [PMID 31871319]; PHF6 (BioGRID) [PMID 31871319]; PHLDB2 (BioGRID) [PMID 31871319]; PI4KA (BioGRID) [PMID 31871319]; PIGK (BioGRID) [PMID 31871319]; PIGS (BioGRID) [PMID 31871319]; PIGT (BioGRID) [PMID 31871319]; PIGU (BioGRID) [PMID 31871319]; PIK3C2A (BioGRID) [PMID 31871319]; PIK3C3 (BioGRID) [PMID 31871319]; PIK3R1 (BioGRID) [PMID 31871319]; PIK3R2 (BioGRID) [PMID 31871319].
RHOA interacts with PIK3R3 (BioGRID) [PMID 31871319]; PINK1 (BioGRID) [PMID 35760846]; PITPNM1 (BIND/HPRD) [PMID 15125835]; PKHD1 (BioGRID) [PMID 31871319]; PKN1 (IntAct/BioGRID/HPRD) [PMID 9446575, 9535835, 10619026, 12773565, 31871319]; PKN2 (IntAct/BioGRID/HPRD) [PMID 8910519, 9446575, 28514442, 31871319, 33961781, 34591642]; PKN3 (IntAct/BioGRID) [PMID 28514442, 31871319, 33961781, 34591642]; PKP2 (BioGRID) [PMID 31871319]; PKP4 (BioGRID) [PMID 31871319]; PLCB4 (BioGRID) [PMID 31871319]; PLCG1 (BioGRID/HPRD) [PMID 12071848]; PLCH1 (BioGRID) [PMID 31871319]; PLD1 (BioGRID/HPRD) [PMID 11311142, 12593858, 31871319, 35844135]; PLEKHA1 (BioGRID) [PMID 31871319]; PLEKHA4 (BioGRID) [PMID 31091453]; PLEKHA5 (BioGRID) [PMID 31871319]; PLEKHG2 (BioGRID/HPRD) [PMID 11839748]; PLEKHG3 (BioGRID) [PMID 31871319]; PLEKHG4 (BioGRID) [PMID 32203420]; PLEKHG5 (BioGRID) [PMID 20811643]; PLEKHG6 (BioGRID) [PMID 32203420]; PLIN3 (BioGRID) [PMID 22939629]; PLOD1 (BioGRID) [PMID 31871319]; PLOD2 (BioGRID) [PMID 31871319]; PLXNA1 (BioGRID) [PMID 31871319].
RHOA interacts with PLXNB1 (BioGRID) [PMID 19805522]; PLXNB2 (BioGRID) [PMID 31871319]; PMAIP1 (BioGRID) [PMID 32913203]; PNPLA6 (BioGRID) [PMID 31871319]; PODXL (BioGRID) [PMID 31871319]; POLR2C (BioGRID) [PMID 31871319]; POLRMT (BioGRID) [PMID 31871319]; PON2 (BioGRID) [PMID 22939629]; POR (BioGRID) [PMID 31871319]; PPA1 (BioGRID) [PMID 31871319]; PPAN (BioGRID) [PMID 31871319]; PPFIA1 (BioGRID) [PMID 31871319]; PPFIBP1 (BioGRID) [PMID 31871319]; PPIA (BioGRID) [PMID 31871319]; PPIE (BioGRID) [PMID 27684187]; PPM1G (IntAct/BioGRID) [PMID 31980649]; PPP1CC (BioGRID) [PMID 31871319]; PPP1R12A (IntAct/BioGRID/HPRD) [PMID 9354661, 15545284, 22939629, 35831314]; PPP1R9A (BioGRID) [PMID 31871319]; PPP6C (IntAct/BioGRID) [PMID 31980649]; PPY (BioGRID) [PMID 33961781]; PRDX2 (BioGRID) [PMID 31871319]; PRDX6 (BioGRID) [PMID 22939629]; PREB (BioGRID) [PMID 31871319]; PREX1 (BioGRID) [PMID 32203420].
RHOA interacts with PREX2 (BioGRID) [PMID 32203420]; PRKAB1 (BioGRID) [PMID 31871319]; PRKACA (BioGRID/HPRD) [PMID 12654918, 31871319]; PRKCA (HPRD) [PMID 11284700]; PRKCD (BioGRID) [PMID 31871319]; PRKCI (BioGRID) [PMID 31871319]; PRKCZ (IntAct/BioGRID/HPRD) [PMID 15210811, 32707033]; PRKDC (IntAct/BioGRID) [PMID 31980649]; PRNP (BioGRID) [PMID 29791485]; PRORP (BioGRID) [PMID 31871319]; PRR5 (HPRD) [PMID 12944407]; PRRC1 (BioGRID) [PMID 26344197]; PSIP1 (BioGRID) [PMID 31871319]; PSMD1 (BioGRID) [PMID 31871319]; PSMD10 (BioGRID) [PMID 20628200]; PTDSS1 (BioGRID) [PMID 31871319]; PTEN (BioGRID) [PMID 22720799]; PTPMT1 (BioGRID) [PMID 31871319]; PTPN1 (BioGRID) [PMID 31871319]; PTPN11 (BioGRID) [PMID 31871319]; PTPN12 (IntAct/BioGRID) [PMID 31980649]; PTPN13 (BioGRID) [PMID 31871319]; PTPN14 (BioGRID) [PMID 31871319]; PTPN2 (BioGRID) [PMID 31871319]; PTPRF (BioGRID) [PMID 25458010, 31871319].
RHOA interacts with PTPRG (BioGRID) [PMID 31871319]; PTPRJ (BioGRID) [PMID 31871319]; PTPRK (BioGRID) [PMID 31871319]; PTPRS (BioGRID) [PMID 31871319]; PTRH2 (BioGRID) [PMID 31871319]; PUS1 (BioGRID) [PMID 31871319]; QSER1 (BioGRID) [PMID 31871319]; RAB11B (BioGRID) [PMID 31871319]; RAB11FIP1 (BioGRID) [PMID 31871319]; RAB14 (BioGRID) [PMID 31871319]; RAB18 (BioGRID) [PMID 31871319]; RAB1A (BioGRID) [PMID 31871319]; RAB1B (BioGRID) [PMID 31871319]; RAB23 (BioGRID) [PMID 31871319]; RAB2A (BioGRID) [PMID 31871319]; RAB32 (BioGRID) [PMID 31871319]; RAB34 (BioGRID) [PMID 31871319]; RAB35 (BioGRID) [PMID 31871319]; RAB3GAP1 (BioGRID) [PMID 31871319]; RAB5B (BioGRID) [PMID 31871319]; RAB5C (BioGRID) [PMID 31871319]; RAB7A (BioGRID) [PMID 31871319]; RAB8A (BioGRID) [PMID 31871319]; RAB9A (BioGRID) [PMID 31871319]; RABAC1 (HPRD) [PMID 11335720].
RHOA interacts with RABL3 (IntAct/BioGRID) [PMID 28514442, 31871319, 33961781]; RAC1 (HPRD) [PMID 8491184]; RAC2 (BioGRID) [PMID 31871319]; RACK1 (BioGRID) [PMID 21988832]; RAD23A (IntAct) [PMID 34591642]; RAD23B (IntAct) [PMID 34591642]; RAI14 (BioGRID) [PMID 31871319]; RALA (BioGRID) [PMID 31871319]; RALGAPA1 (BioGRID) [PMID 31871319]; RALGAPB (BioGRID) [PMID 31871319]; RALY (BioGRID) [PMID 31871319]; RANBP3 (IntAct) [PMID 34591642]; RAP1B (BioGRID) [PMID 31871319]; RAP1GDS1 (IntAct/BioGRID/HPRD) [PMID 11948427, 20709748, 28514442, 31871319, 31980649, 33961781 and 2 more]; RAP2B (BioGRID) [PMID 31871319]; RAP2C (IntAct/BioGRID) [PMID 28514442, 33961781]; RARS2 (BioGRID) [PMID 31871319]; RASAL2 (BioGRID) [PMID 31871319]; RASGRF1 (HPRD) [PMID 10220378]; RASGRF2 (BioGRID) [PMID 32203420]; RASL10A (IntAct/BioGRID) [PMID 26186194, 28514442, 33961781]; RASSF1 (BioGRID) [PMID 26825171]; RBM12 (IntAct) [PMID 34591642]; RBM15 (BioGRID) [PMID 31871319]; RBMXL1 (BioGRID) [PMID 31871319].
RHOA interacts with RDH11 (BioGRID) [PMID 31871319]; REEP4 (BioGRID) [PMID 31871319]; REEP5 (BioGRID) [PMID 31871319]; RELL1 (BioGRID) [PMID 31871319]; RER1 (BioGRID) [PMID 31871319]; RETREG1 (BioGRID) [PMID 31871319]; RHOB (BioGRID) [PMID 31871319, 33961781]; RHOBTB2 (BioGRID) [PMID 31871319]; RHOC (IntAct/BioGRID) [PMID 9214622, 28514442, 31871319, 31980649, 33961781, 35271311]; RHOD (BioGRID) [PMID 31871319]; RHOF (BioGRID) [PMID 31871319]; RHOG (BioGRID) [PMID 31871319]; RHOH (BioGRID) [PMID 31871319]; RHOJ (BioGRID) [PMID 31871319]; RHOT2 (BioGRID) [PMID 31871319]; RHOU (BioGRID) [PMID 31871319]; RHPN1 (IntAct/BioGRID/HPRD) [PMID 12221077, 14749388, 34591642]; RHPN2 (IntAct/BioGRID/HPRD) [PMID 12221077, 12773565, 31871319, 34591642]; RICTOR (BioGRID) [PMID 31871319]; RIGI (BioGRID) [PMID 32513696]; RINT1 (BioGRID) [PMID 31871319]; RIPK4 (IntAct/BioGRID) [PMID 9199174, 32707033]; RIPOR1 (IntAct) [PMID 34591642]; RIPOR2 (IntAct/BioGRID) [PMID 21516116, 21988832, 25416956, 32296183]; RIPOR3 (IntAct/BioGRID) [PMID 32296183, 33961781].
RHOA interacts with RND2 (BioGRID) [PMID 31871319]; RNF123 (BioGRID) [PMID 29676528]; ROBO1 (BioGRID) [PMID 31871319]; ROCK1 (BIND/IntAct/BioGRID/HPRD) [PMID 8798490, 8816443, 12773565, 14660612, 21281639, 31431478 and 1 more]; ROCK2 (BioGRID) [PMID 11350930, 31871319]; ROR2 (BioGRID) [PMID 31871319]; RPE (BioGRID) [PMID 26344197]; RPGR (IntAct/BioGRID) [PMID 26638075]; RPL13A (BioGRID) [PMID 31871319]; RPL18 (BioGRID) [PMID 22939629]; RPL36AL (BioGRID) [PMID 31871319]; RPN1 (BioGRID) [PMID 31871319]; RPN2 (BioGRID) [PMID 21988832, 31871319]; RPS12 (BioGRID) [PMID 31871319]; RPS27A (BioGRID) [PMID 22939629, 31871319]; RRAS2 (BioGRID) [PMID 31871319]; RRBP1 (BioGRID) [PMID 31871319]; RRP12 (BioGRID) [PMID 31871319]; RRS1 (BioGRID) [PMID 31871319]; RSL1D1 (BioGRID) [PMID 31871319]; RTKN (BIND/IntAct/DIP/BioGRID/HPRD) [PMID 8662891, 10648558, 12593858, 12879077, 14749388, 15075243 and 19 more]; RTN3 (BioGRID) [PMID 31871319]; RTN4 (BioGRID) [PMID 31871319]; RUFY1 (BioGRID) [PMID 31871319]; S100A4 (BioGRID) [PMID 26825171].
RHOA interacts with SBF1 (BioGRID) [PMID 31871319]; SCAMP1 (BioGRID) [PMID 31871319]; SCAMP3 (BioGRID) [PMID 31871319]; SCARB1 (BioGRID) [PMID 31871319]; SCD (BioGRID) [PMID 31871319]; SCD5 (BioGRID) [PMID 31871319]; SCFD1 (BioGRID) [PMID 31871319]; SCO1 (BioGRID) [PMID 31871319]; SCRIB (BioGRID) [PMID 31871319]; SCYL2 (BioGRID) [PMID 31871319]; SDC2 (BioGRID) [PMID 31871319]; SDCBP (BioGRID) [PMID 31871319]; SDK1 (BioGRID) [PMID 31871319]; SDR39U1 (BioGRID) [PMID 31871319]; SEC11A (BioGRID) [PMID 31871319]; SEC22B (BioGRID) [PMID 31871319]; SEC23IP (BioGRID) [PMID 31871319]; SEC63 (BioGRID) [PMID 31871319]; SEMA6D (BioGRID) [PMID 31871319]; SENP1 (BioGRID) [PMID 31871319]; SENP2 (BioGRID) [PMID 31871319]; SERBP1 (BioGRID) [PMID 33961781]; SERPINB5 (BioGRID) [PMID 26186194, 33961781]; SFXN1 (BioGRID) [PMID 31871319]; SFXN3 (BioGRID) [PMID 31871319].
RHOA interacts with SGMS1 (BioGRID) [PMID 31871319]; SGPL1 (IntAct/BioGRID) [PMID 31980649]; SH3BP4 (BioGRID) [PMID 31871319]; SH3GLB2 (BioGRID) [PMID 16849557, 31871319]; SHMT2 (BioGRID) [PMID 26344197]; SIPA1 (BioGRID) [PMID 31871319]; SLC11A2 (BioGRID) [PMID 31871319]; SLC12A2 (BioGRID) [PMID 31871319]; SLC12A4 (BioGRID) [PMID 31871319]; SLC12A7 (BioGRID) [PMID 31871319]; SLC13A1 (BioGRID) [PMID 18407958]; SLC16A1 (IntAct/BioGRID) [PMID 31871319, 31980649]; SLC16A3 (BioGRID) [PMID 31871319]; SLC16A7 (BioGRID) [PMID 31871319]; SLC19A1 (BioGRID) [PMID 31871319]; SLC1A5 (BioGRID) [PMID 31871319]; SLC20A2 (BioGRID) [PMID 31871319]; SLC22A4 (BioGRID) [PMID 31871319]; SLC25A1 (BioGRID) [PMID 31871319]; SLC25A10 (BioGRID) [PMID 31871319]; SLC25A11 (BioGRID) [PMID 31871319]; SLC25A12 (BioGRID) [PMID 26344197]; SLC25A17 (BioGRID) [PMID 31871319]; SLC25A3 (IntAct/BioGRID) [PMID 31871319, 31980649]; SLC25A4 (BioGRID) [PMID 31871319].
RHOA interacts with SLC25A5 (IntAct/BioGRID) [PMID 22939629, 31980649]; SLC26A6 (BioGRID) [PMID 31871319]; SLC29A1 (BioGRID) [PMID 31871319]; SLC2A1 (BioGRID) [PMID 31871319]; SLC2A14 (BioGRID) [PMID 31871319]; SLC30A1 (BioGRID) [PMID 31871319]; SLC30A5 (BioGRID) [PMID 31871319]; SLC30A6 (BioGRID) [PMID 31871319]; SLC30A9 (BioGRID) [PMID 31871319]; SLC33A1 (BioGRID) [PMID 31871319]; SLC35B2 (BioGRID) [PMID 31871319]; SLC38A1 (BioGRID) [PMID 31871319]; SLC38A2 (BioGRID) [PMID 31871319]; SLC38A5 (BioGRID) [PMID 31871319]; SLC39A10 (BioGRID) [PMID 31871319]; SLC39A14 (BioGRID) [PMID 31871319]; SLC39A6 (BioGRID) [PMID 31871319]; SLC39A7 (BioGRID) [PMID 31871319]; SLC3A2 (IntAct/BioGRID) [PMID 31871319, 31980649]; SLC4A2 (BioGRID) [PMID 31871319]; SLC4A7 (BioGRID) [PMID 31871319]; SLC6A15 (BioGRID) [PMID 31871319]; SLC6A8 (BioGRID) [PMID 31871319]; SLC6A9 (BioGRID) [PMID 31871319]; SLC7A1 (BioGRID) [PMID 31871319].
RHOA interacts with SLC7A11 (BioGRID) [PMID 31871319]; SLC7A2 (BioGRID) [PMID 31871319]; SLC7A5 (BioGRID) [PMID 31871319]; SLC7A6 (BioGRID) [PMID 31871319]; SLC9A1 (BioGRID) [PMID 31871319]; SLCO3A1 (BioGRID) [PMID 31871319]; SLCO4A1 (BioGRID) [PMID 31871319]; SLITRK4 (BioGRID) [PMID 31871319]; SLITRK5 (BioGRID) [PMID 31871319]; SLK (BioGRID) [PMID 31871319]; SLMAP (BioGRID) [PMID 31871319]; SMAD2 (IntAct/BioGRID) [PMID 20195357]; SMAP2 (BioGRID) [PMID 35271311]; SMARCB1 (IntAct) [PMID 30108113]; SMCR8 (BioGRID) [PMID 31871319]; SMN1 (BioGRID) [PMID 31871319]; SMN2 (BioGRID) [PMID 31871319]; SMPD4 (BioGRID) [PMID 31871319]; SMURF1 (IntAct/BioGRID/HPRD) [PMID 15710384, 16472676, 16622418, 21708152, 26825171, 28169289 and 3 more]; SMURF2 (IntAct/BioGRID) [PMID 17719543, 20026602, 21402695, 34901393]; SNAP23 (BioGRID) [PMID 31871319]; SNAP29 (BioGRID) [PMID 31871319]; SNAP47 (BioGRID) [PMID 31871319]; SNCA (IntAct/BioGRID) [PMID 31980649]; SNRPG (BioGRID) [PMID 31871319].
RHOA interacts with SNRPN (BioGRID) [PMID 31871319]; SNTB2 (BioGRID) [PMID 31871319]; SNX1 (BioGRID) [PMID 31871319]; SOAT1 (BioGRID) [PMID 31871319]; SOD1 (IntAct/BioGRID) [PMID 29128334]; SOWAHC (BioGRID) [PMID 31871319]; SOX2 (BioGRID) [PMID 34732716]; SPCS1 (BioGRID) [PMID 31871319]; SPCS2 (BioGRID) [PMID 31871319]; SPCS3 (BioGRID) [PMID 31871319]; SPECC1 (BioGRID) [PMID 31871319]; SPINK5 (HPRD) [PMID 12093360]; SPNS1 (BioGRID) [PMID 31871319]; SPRED2 (HPRD) [PMID 15184877]; SPRY4 (BioGRID) [PMID 31871319]; SPTAN1 (BioGRID) [PMID 31871319]; SPTBN1 (BioGRID) [PMID 31871319]; SPTBN2 (BioGRID) [PMID 31871319]; SPTLC1 (BioGRID) [PMID 31871319]; SRGAP1 (BioGRID/HPRD) [PMID 11672528, 20856855]; SRP9 (BioGRID) [PMID 31871319]; SRPRA (BioGRID) [PMID 31871319]; SRPRB (BioGRID) [PMID 31871319]; SSR1 (BioGRID) [PMID 31871319]; SSR3 (BioGRID) [PMID 31871319].
RHOA interacts with SSR4 (IntAct/BioGRID) [PMID 31980649]; ST7 (BioGRID) [PMID 31871319]; STARD8 (BioGRID) [PMID 32203420]; STBD1 (BioGRID) [PMID 31871319]; STEAP3 (BioGRID) [PMID 31871319]; STIM1 (BioGRID) [PMID 31871319]; STIM2 (BioGRID) [PMID 31871319]; STK10 (BioGRID) [PMID 31871319]; STK11IP (BioGRID) [PMID 31871319]; STK39 (IntAct/BioGRID) [PMID 26496610]; STOM (BioGRID) [PMID 31871319]; STON2 (BioGRID) [PMID 31871319]; STRBP (BioGRID) [PMID 35271311]; STT3A (BioGRID) [PMID 31871319]; STT3B (BioGRID) [PMID 31871319]; STUB1 (BioGRID) [PMID 29511337]; STX10 (BioGRID) [PMID 31871319]; STX12 (BioGRID) [PMID 31871319]; STX16 (BioGRID) [PMID 31871319]; STX18 (BioGRID) [PMID 31871319]; STX4 (BioGRID) [PMID 31871319]; STX5 (BioGRID) [PMID 31871319]; STX6 (BioGRID) [PMID 31871319]; STX7 (BioGRID) [PMID 31871319]; STX8 (BioGRID) [PMID 31871319].
RHOA interacts with STXBP3 (BioGRID) [PMID 31871319]; STXBP5 (BioGRID) [PMID 31871319]; SULT1A1 (BioGRID) [PMID 31871319]; SUN1 (BioGRID) [PMID 31871319]; SUN2 (BioGRID) [PMID 31871319]; SUPT16H (BioGRID) [PMID 31871319]; SYAP1 (BioGRID) [PMID 31871319]; SYNE1 (BioGRID) [PMID 31871319]; SYNE2 (BioGRID) [PMID 31871319]; SYNPO2 (IntAct/BioGRID) [PMID 26496610]; TACC1 (BioGRID) [PMID 31871319]; TAF7 (BioGRID) [PMID 31871319]; TAMM41 (BioGRID) [PMID 31871319]; TAP1 (BioGRID) [PMID 31871319]; TARDBP (BioGRID) [PMID 31871319]; TAX1BP3 (IntAct) [PMID 34591642]; TBC1D5 (BioGRID) [PMID 31871319]; TBL2 (BioGRID) [PMID 31871319]; TECR (IntAct/BioGRID) [PMID 31980649]; TENM2 (BioGRID) [PMID 31871319]; TENM3 (BioGRID) [PMID 31871319]; TEX2 (BioGRID) [PMID 31871319]; TEX264 (BioGRID) [PMID 31871319]; TFAP2A (IntAct) [PMID 24835590]; TFB1M (BioGRID) [PMID 31871319].
RHOA interacts with TFRC (BioGRID) [PMID 31871319]; TGFB1 (BioGRID) [PMID 27684187]; TGFBR1 (BIND/BioGRID/HPRD) [PMID 15761153, 31871319]; TGM2 (HPRD) [PMID 11350930]; THEM6 (IntAct/BioGRID) [PMID 31871319, 31980649]; TIAM1 (BioGRID) [PMID 31871319, 32203420]; TIMM44 (BioGRID) [PMID 31871319]; TIMM50 (IntAct/BioGRID) [PMID 31980649]; TIPARP (BioGRID) [PMID 35439318]; TJP1 (BioGRID) [PMID 31871319]; TJP2 (BioGRID) [PMID 31871319]; TM4SF20 (BioGRID) [PMID 26186194]; TM9SF3 (BioGRID) [PMID 31871319]; TMCO1 (BioGRID) [PMID 31871319]; TMEM109 (BioGRID) [PMID 31871319]; TMEM126A (BioGRID) [PMID 31871319]; TMEM184B (BioGRID) [PMID 31871319]; TMEM185B (BioGRID) [PMID 31871319]; TMEM199 (BioGRID) [PMID 31871319]; TMEM201 (BioGRID) [PMID 31871319]; TMEM209 (BioGRID) [PMID 31871319]; TMEM214 (BioGRID) [PMID 31871319]; TMEM237 (BioGRID) [PMID 31871319]; TMEM33 (IntAct/BioGRID) [PMID 31980649]; TMEM41B (BioGRID) [PMID 31871319].
RHOA interacts with TMEM87A (BioGRID) [PMID 31871319]; TMEM9 (BioGRID) [PMID 31871319]; TMPO (BioGRID) [PMID 31871319]; TMPRSS2 (BioGRID) [PMID 34709727]; TMTC3 (BioGRID) [PMID 31871319]; TMX1 (BioGRID) [PMID 31871319]; TNFAIP1 (BioGRID) [PMID 19782033]; TNFRSF10A (BioGRID) [PMID 31871319]; TNFRSF10B (BioGRID) [PMID 15659383, 31871319]; TNFRSF17 (BioGRID) [PMID 33961781]; TNFRSF1A (BioGRID) [PMID 15659383]; TOE1 (BioGRID) [PMID 31871319]; TOMM40 (BioGRID) [PMID 31871319]; TOP2B (BioGRID) [PMID 31871319]; TOP3B (BioGRID) [PMID 34709727]; TOR1AIP1 (BioGRID) [PMID 31871319]; TOR1AIP2 (BioGRID) [PMID 31871319]; TPD52 (BioGRID) [PMID 31871319]; TRA2A (BioGRID) [PMID 33961781]; TRA2B (BioGRID) [PMID 31871319]; TRABD (BioGRID) [PMID 31871319]; TRAF7 (BioGRID) [PMID 34215617]; TRAP1 (BioGRID) [PMID 31871319]; TRIM13 (BioGRID) [PMID 31871319]; TRIM65 (IntAct) [PMID 27829229].
RHOA interacts with TRIM67 (BioGRID) [PMID 36215168]; TRIO (BioGRID/HPRD) [PMID 10948190, 26344197, 31871319]; TRIP11 (BioGRID) [PMID 31871319]; TRIP6 (IntAct/BioGRID) [PMID 25416956]; TRMT10C (BioGRID) [PMID 31871319]; TRPC1 (BioGRID/HPRD) [PMID 12766172]; TRPM7 (BioGRID) [PMID 31871319]; TRRAP (BioGRID) [PMID 31871319]; TSC22D4 (IntAct/BioGRID) [PMID 26186194, 28514442, 33961781]; TSFM (BioGRID) [PMID 31871319]; TTPAL (BioGRID) [PMID 33961781]; TUBA1B (BioGRID) [PMID 31871319]; TUBA1C (IntAct/BioGRID) [PMID 31980649]; TUBB (IntAct/BioGRID) [PMID 31980649]; TUBB4B (IntAct/BioGRID) [PMID 31980649]; TUBB6 (IntAct/BioGRID) [PMID 31980649]; TYW1 (BioGRID) [PMID 31871319]; U2AF2 (BioGRID) [PMID 26641092]; UBA1 (BioGRID) [PMID 31871319]; UBAC2 (BioGRID) [PMID 31871319]; UBB (IntAct) [PMID 17719543]; UBC (IntAct/BioGRID) [PMID 15710384, 25411243]; UBE2G2 (BioGRID) [PMID 31871319]; UBE2J1 (BioGRID) [PMID 31871319]; UBE2Q2 (BioGRID) [PMID 33961781].
RHOA interacts with UBE2V2 (IntAct/BioGRID) [PMID 26496610]; UBIAD1 (BioGRID) [PMID 31871319]; UBQLN2 (BioGRID) [PMID 33277362]; UBXN4 (BioGRID) [PMID 31871319]; UFL1 (BioGRID) [PMID 31871319]; UGCG (BioGRID) [PMID 31871319]; UNC5B (BioGRID) [PMID 31871319]; UPF1 (BioGRID) [PMID 31871319]; UQCRC2 (BioGRID) [PMID 31871319]; UQCRH (IntAct/BioGRID) [PMID 31980649]; USE1 (BioGRID) [PMID 31871319]; USP19 (HPRD) [PMID 15023524]; USP33 (BioGRID) [PMID 31871319]; USP6NL (BioGRID) [PMID 31871319]; USP9X (BioGRID) [PMID 31871319]; UTP18 (BioGRID) [PMID 31871319]; UTP20 (BioGRID) [PMID 31871319]; UTRN (BioGRID) [PMID 31871319]; VAMP2 (BioGRID) [PMID 31871319]; VAMP3 (BioGRID) [PMID 31871319]; VAMP7 (BioGRID) [PMID 31871319]; VANGL1 (BioGRID) [PMID 31871319]; VANGL2 (BioGRID) [PMID 31871319]; VAPA (BioGRID) [PMID 31871319]; VAPB (BioGRID) [PMID 31871319].
RHOA interacts with VASH1 (IntAct/BioGRID) [PMID 28514442]; VASN (BioGRID) [PMID 31871319]; VAV1 (IntAct/BioGRID/HPRD) [PMID 16397238, 18511940, 32203420]; VAV2 (BioGRID/HPRD) [PMID 11909943, 31871319]; VAV3 (BioGRID/HPRD) [PMID 10523675, 32203420]; VCP (BioGRID) [PMID 29540532, 31871319]; VEZT (BioGRID) [PMID 31871319]; VIRMA (BioGRID) [PMID 29507755]; VMP1 (BioGRID) [PMID 31871319]; VPS13A (BioGRID) [PMID 31871319]; VPS13B (BioGRID) [PMID 31871319]; VPS13C (BioGRID) [PMID 31871319]; VPS13D (BioGRID) [PMID 31871319]; VPS45 (BioGRID) [PMID 31871319]; VPS51 (BioGRID) [PMID 31871319]; VPS52 (BioGRID) [PMID 31871319]; VRK2 (BioGRID) [PMID 31871319]; VTI1B (BioGRID) [PMID 31871319]; WDR11 (BioGRID) [PMID 31871319]; WDR41 (BioGRID) [PMID 31871319]; WDR5 (BioGRID) [PMID 33022573]; WDR6 (BioGRID) [PMID 31871319]; WFS1 (BioGRID) [PMID 31871319]; WLS (BioGRID) [PMID 31871319]; WWP2 (BioGRID) [PMID 31871319].
RHOA interacts with XPNPEP1 (IntAct/BioGRID) [PMID 33961781, 34591642]; XPR1 (BioGRID) [PMID 31871319]; YARS1 (BioGRID) [PMID 31871319]; YARS2 (BioGRID) [PMID 31871319]; YES1 (BioGRID) [PMID 31871319, 35831314]; YIF1A (BioGRID) [PMID 31871319]; YIF1B (BioGRID) [PMID 33961781]; YKT6 (BioGRID) [PMID 31871319]; YTHDC1 (BioGRID) [PMID 31871319]; YWHAG (BioGRID) [PMID 31871319]; YWHAQ (BioGRID) [PMID 31871319]; YWHAZ (IntAct) [PMID 16959763]; ZC3HAV1 (BioGRID) [PMID 31871319]; ZDHHC20 (BioGRID) [PMID 31871319]; ZDHHC5 (IntAct/BioGRID) [PMID 31402609, 31871319]; ZDHHC8 (BioGRID) [PMID 31871319]; ZFYVE9 (BioGRID) [PMID 31871319]; ZMYM4 (IntAct) [PMID 34591642]; ZRANB1 (BioGRID) [PMID 35944360].
RHOA is in a complex with ARHGEF25 (CORUM) [PMID 18096806]; GNAQ (CORUM) [PMID 18096806]; ITPR1 (CORUM) [PMID 12766172]; MPRIP (CORUM) [PMID 14506264]; PPP1R12A (CORUM) [PMID 14506264]; RAC1 (CORUM) [PMID 20067994]; TRPC1 (CORUM) [PMID 12766172]; VANGL2 (CORUM) [PMID 20067994].